Organism: Homo sapiens
Source: Enrichr library PFOCR Pathways 2023
Set type: genes read from a pathway figure of a published paper
Resource: https://pfocr.wikipathways.org/

Genes (9):
- BMP2 (bone morphogenetic protein 2)
- EGFR (epidermal growth factor receptor)
- ESR1 (estrogen receptor 1)
- HBEGF (heparin binding EGF like growth factor)
- IHH (Indian hedgehog signaling molecule)
- LIF (LIF interleukin 6 family cytokine)
- LIFR (LIF receptor subunit alpha)
- PGR (progesterone receptor)
- PTCH1 (patched 1)

Gene list: PMC4552438 F8
Study: PMC4552438
